Gene set: negative regulation of angiogenesis (GO:0016525)
Species: Danio rerio
Database: FishEnrichr library GO Biological Process GeneRIF Predicted zscore
Set type: genes predicted for the term from their co-expression with genes already linked to it

Genes (89):
akt2, amotl2a, aqp1a.1, cav1, cav3, cd2ap, cdh2, cdh5, cemip2, col18a1a, col4a6, creb3l2, dlc, dld, dusp6, ednraa, efemp2a, egfl7, ehd1b, eng, epha4a, ephb4a, ephb4b, erbb2, etsrp,
fbn3, fgfr2, fgfrl1a, flt1, flt4, foxa2, foxc1a, frem1b, frem3, fzd2, gas6, gata5, gli2a, greb1, hey2, hmcn2, hoxb8a, hoxd4a, igf2bp1, inppl1a, isl2a, itgb1a, jam3b, kdm6ba, kdr,
kdrl, krt8, lamb1a, mdka, meis1b, meis3, meox1, met, mmp15b, myh10, myo18ab, myo1cb, naca, notch1b, notch3, plod1a, rab11a, rock2a, rpl5a, rps19, sec31a, serpinh1b, slc4a2a, slc5a12, slit3,
smad1, smo, sox18, stab2, tbx20, tie1, tmem88a, tnnt2c, unc45b, vclb, wls, wnt5b, yap1, zeb1b
